Organism: Caenorhabditis elegans
Source: WormCat

Genes (4):
bli-3, cht-4, duox-2, nas-36

Category: Extracellular material: other
